Phenotype: increased mean systemic arterial blood pressure
Species: Mus musculus
Database: Mouse Genome Informatics, Mammalian Phenotype annotations of single-gene genotypes
Description: increase in the average arterial pressure during a single cardiac cycle
Identifier: MP:0004875
Synonyms: increased mean arterial pressure
Parent terms: is a increased systemic arterial blood pressure

Genes whose perturbation gives this phenotype (43):
- Vgf (VGF nerve growth factor inducible): Vgf<tm1Vlcg>/Vgf<tm1Vlcg> PMID:24497580
- Lepr (leptin receptor): Lepr<db-lb>/Lepr<db-lb> PMID:21346177
- Gcm1 (glial cells missing homolog 1): Gcm1<tm1Jcc>/Gcm1<+> PMID:22275534
- Vav3 (vav guanine nucleotide exchange factor 3): Vav3<tm1Xrb>/Vav3<tm1Xrb> PMID:17202406
- Adora2b (adenosine A2b receptor): Adora2b<tm1.1Msit>/Adora2b<tm1.1Msit> PMID:21242513
- Nos2 (nitric oxide synthase 2, inducible): Nos2<tm1Mrl>/Nos2<tm1Mrl> PMID:14747298
- Eln (elastin): Eln<tm1Dyl>/Eln<+> PMID:14597767
- Or51e1 (olfactory receptor family 51 subfamily E member 1): Or51e1<tm1Jplu>/Or51e1<tm1Jplu> PMID:38507492
- Apex1 (apurinic/apyrimidinic endonuclease 1): Apex1<tm1Cur>/Apex1<+> PMID:15472121
- Kcnk6 (potassium inwardly-rectifying channel, subfamily K, member 6): Kcnk6<tm1Tigm>/Kcnk6<tm1Tigm> PMID:21876070
- Cd47 (CD47 antigen (Rh-related antigen, integrin-associated signal transducer)): Cd47<tm1Fpl>/Cd47<tm1Fpl> PMID:19284971
- Npr1 (natriuretic peptide receptor 1): Npr1<tm1.1Rsha>/Npr1<tm1.1Rsha> PMID:23464624; Npr1<tm1.1Rsha>/Npr1<+> PMID:23464624
- Ddah1 (dimethylarginine dimethylaminohydrolase 1): Ddah1<tm1Pval>/Ddah1<+> PMID:17273169
- Slc4a7 (solute carrier family 4, sodium bicarbonate cotransporter, member 7): Slc4a7<Gt(40G1)Cmhd>/Slc4a7<Gt(40G1)Cmhd> PMID:21947296
- Gper1 (G protein-coupled estrogen receptor 1): Gper1<tm1.1Lmlf>/Gper1<tm1.1Lmlf> PMID:18845638
- Nedd4l (neural precursor cell expressed, developmentally down-regulated gene 4-like): Nedd4l<tm1Shkr>/Nedd4l<+> PMID:21505443
- P2ry14 (purinergic receptor P2Y, G-protein coupled, 14): P2ry14<tm1.1Shbg>/P2ry14<tm1.1Shbg> PMID:24993824
- Gdnf (glial cell line derived neurotrophic factor): Gdnf<tm1Lmgd>/Gdnf<+> PMID:12574104
- Cd44 (CD44 antigen): Cd44<tm1Mak>/Cd44<tm1Mak> PMID:12437588
- Edn1 (endothelin 1): Edn1<tm1Utj>/Edn1<+> PMID:10626068
- Ptger1 (prostaglandin E receptor 1 (subtype EP1)): Ptger1<tm1Matb>/Ptger1<tm1Matb> PMID:17710229
- Agtrap (angiotensin II, type I receptor-associated protein): Agtrap<Gt(XE129)Byg>/Agtrap<Gt(XE129)Byg> PMID:20093357
- Kcnj11 (potassium inwardly rectifying channel, subfamily J, member 11): Kcnj11<tm1Sse>/Kcnj11<tm1Sse> PMID:15949470
- Kcnn4 (potassium intermediate/small conductance calcium-activated channel, subfamily N, member 4): Kcnn4<tm1Rklr>/Kcnn4<tm1Rklr> PMID:16873714
- Nek8 (NIMA (never in mitosis gene a)-related expressed kinase 8): Nek8<m1Btlr>/Nek8<m1Btlr>
- Wnk1 (WNK lysine deficient protein kinase 1): Wnk1<tm1.1Juha>/Wnk1<tm1.1Juha> PMID:20921400
- Agtr2 (angiotensin II receptor, type 2): Agtr2<tm1Tin>/Y PMID:18497303; Agtr2<tm1Tin>/Y PMID:12154115; Agtr2<tm1Tin>/Agtr2<tm1Tin> PMID:18497303
- Calca (calcitonin/calcitonin-related polypeptide, alpha): Calca<tm1Hku>/Calca<tm1Hku> PMID:11717154
- Drd2 (dopamine receptor D2): Drd2<tm1Low>/Drd2<tm1Low> PMID:11566895; Drd2<tm1Low>/Drd2<+> PMID:11566895
- P2rx4 (purinergic receptor P2X, ligand-gated ion channel 4): P2rx4<tm1Ando>/P2rx4<tm1Ando> PMID:16327800
- Ednrb (endothelin receptor type B): Ednrb<tm1Ywa>/Ednrb<s> PMID:10626068; Ednrb<tm1.1Nrd>/Ednrb<+> PMID:26240367
- Smtn (smoothelin): Smtn<tm1Gve>/Smtn<tm1Gve> PMID:18678771; Smtn<tm2Gve>/Smtn<tm2Gve> PMID:18678771
- Galc (galactosylceramidase): Galc<m2Btlr>/Galc<m2Btlr>
- Nos3 (nitric oxide synthase 3, endothelial cell): Nos3<tm1Plh>/Nos3<tm1Plh> PMID:10362674; Nos3<tm1Unc>/Nos3<tm1Unc> PMID:15821017; Nos3<tm1.2Taka>/Nos3<tm1.2Taka> PMID:22467476; 1 more
- Gpr37l1 (G protein-coupled receptor 37-like 1): Gpr37l1<tm1d(EUCOMM)Wtsi>/Gpr37l1<tm1d(EUCOMM)Wtsi> PMID:29625592
- Thbs1 (thrombospondin 1): Thbs1<tm1Hyn>/Thbs1<tm1Hyn> PMID:19284971
- Ptgs1 (prostaglandin-endoperoxide synthase 1): Ptgs1<tm1Unc>/Ptgs1<tm1Unc> PMID:15883230
- Prkg1 (protein kinase, cGMP-dependent, type I): Prkg1<tm1Hfm>/Prkg1<tm1Hfm> PMID:9606187; Prkg1<tm1Meme>/Prkg1<tm1Meme> PMID:18448676; Prkg1<tm2.1Naw>/Prkg1<tm2.1Naw> PMID:17901360; 1 more
- Arhgap42 (Rho GTPase activating protein 42): Arhgap42<Gt(CE0477)Wtsi>/Arhgap42<Gt(CE0477)Wtsi> PMID:24335996
- Ctsa (cathepsin A): Ctsa<tm1.1Avps>/Ctsa<tm1.1Avps> PMID:18391110
- Dll1 (delta like canonical Notch ligand 1): Dll1<m1Mhda>/Dll1<+> PMID:19562077; Dll1<tm1Gos>/Dll1<+> PMID:19562077
- Nr3c1 (nuclear receptor subfamily 3, group C, member 1): Nr3c1<tm1Dage>/Nr3c1<tm1Dage> PMID:19017639; Nr3c1<tm1Dage>/Nr3c1<+> PMID:19017639
- Vav2 (vav guanine nucleotide exchange factor 2): Vav2<tm1Tnr>/Vav2<tm1Tnr> PMID:17202406
